Kinase: SPEG (striated muscle enriched protein kinase)
Species: Homo sapiens
Database: KEA3, ARCHS4.coexp library
Content: genes co-expressed with the kinase across public RNA-seq samples

Co-expressed genes (300):
ABLIM2, ABRA, ACHE, ACO2, ACTA1, ACTN2, ACTN3, ADPRHL1, ADSS1, AGL, AK1, ALPK2, ALPK3, AMPD1, ANKRD2, ANKRD23, APOBEC2, ART1, ART3, ASB10, ASB11, ASB15, ASB2, ASB5, ATP1A2,
ATP1B4, ATP2A1, ATP2A2, BIN1, BTBD1, CA3, CACNA1S, CACNA2D1, CACNG1, CACNG6, CALML6, CAND2, CAP2, CAPN3, CASQ1, CASQ2, CASTOR2, CAV3, CAVIN4, CDH22, CFL2, CKM, CKMT2, CLCN1, CLIC5,
CMYA5, COQ8A, CORO6, COX6A2, COX7A1, CPT1B, CRTC2, CSRP3, CTNNA3, DAB2IP, DCAF6, DDIT4L, DES, DHRS7C, DMPK, DNAJB5, DUSP13B, DUSP26, DUSP29, DVL1, DYRK1B, EEF1A2, EHBP1L1, ENO3, ESRRA,
FABP3, FAM90A21P, FAM90A4P, FBP2, FBXO32, FBXO40, FHL1, FHL3, FHOD3, FILIP1, FITM1, FLNC, FNDC5, FXYD1, FYCO1, GAMT, GOT1, GPC1, GPD1L, GPR156, GRIP2, GSX2, GUSBP12, GYS1, HHATL,
HJV, HMCN2, HRC, HSPB6, HSPB7, HSPB8, IDI2, IL17D, INO80B, ITGA7, JPH1, JPH2, KBTBD12, KBTBD13, KCNJ11, KCNJ12, KCNT1, KIF13A, KIF1C, KLHL30, KLHL31, KLHL34, KLHL38, KLHL40, KLHL41,
LAMB2, LBX1, LDB3, LMCD1, LMOD1, LMOD2, LRRC14B, LRRC2, LRRC20, LRRC30, LRRC39, MACROD1, MAMSTR, MAP4, MAP7D1, MAPK12, MAST2, MB, MESTP2, MFN2, MIB2, MLIP, MSS51, MUSTN1, MYADML2,
MYBPC1, MYBPC2, MYF6, MYH1, MYH2, MYH7, MYH7B, MYL1, MYL11, MYL2, MYL3, MYLK2, MYO18A, MYO18B, MYOM1, MYOM2, MYOM3, MYOT, MYOZ1, MYOZ2, MYOZ3, MYPN, NDUFS1, NEB, NEXN,
NFE2L1, NFIC, NFIX, NMRK2, NNT, NRAP, NT5C1A, OBSCN, OGDH, OPTN, OR51M1, P2RX6, PABPC1P13, PACSIN3, PDE4DIP, PDLIM3, PDLIM5, PEBP4, PERM1, PFKFB1, PFKM, PGAM2, PGM1, PGM5, PHKA1,
PINK1, PKD1, PKIA, PLCD4, PLN, PLPP7, POPDC1, POPDC2, PPP1R12B, PPP1R1A, PPP1R3A, PPP1R3C, PPP2R3A, PPP3CB, PRKACA, PRKAG3, PROB1, PROP1, PRSS42P, PTP4A3, PYGM, RAD23A, RASA4, RASA4B, RBM24,
RHOBTB1, RNF123, RPL3L, RPL7P3, RTN2, RYR1, S100A1, SAMD4A, SCN1B, SCN4A, SEMA6C, SGCA, SGCD, SGCG, SH2B1, SH3BGR, SHISA4, SLC25A4, SLC25A45, SLN, SMCO1, SMPX, SMTN, SMTNL1, SMTNL2,
SMYD1, SNTA1, SPTB, SRL, SRPK3, STAC3, STYXL2, SVIL, SYNM, SYNPO, SYNPO2, SYNPO2L, SYPL2, TACC2, TBX15, TCAP, TCEA3, TMEM38A, TMEM52, TMOD4, TNNC1, TNNC2, TNNI1, TNNI2, TNNT1,
TNNT3, TOM1L2, TPM2, TRDN, TRIM54, TRIM63, TRIM7, TRIP10, TTN, TXLNB, UBR3, UCP3, UNC45B, USP13, VDR, VGLL2, VN1R96P, WNK2, XIRP1, XIRP2, YBX3, YIPF7, ZBTB47, ZNF358, ZNHIT1P1
